# synaptic transmission, glutamatergic (GO:0035249)

Organism: Homo sapiens
Source: miEAA, GO Annotations indirect mature

microRNAs (333):
hsa-let-7b-5p, hsa-let-7f-2-3p, hsa-miR-100-5p, hsa-miR-101-3p, hsa-miR-1179, hsa-miR-1185-1-3p, hsa-miR-1185-2-3p, hsa-miR-1185-5p, hsa-miR-1199-5p, hsa-miR-122-5p, hsa-miR-1224-3p, hsa-miR-1225-3p, hsa-miR-1226-3p, hsa-miR-1228-3p, hsa-miR-1238-3p, hsa-miR-124-3p, hsa-miR-1255b-2-3p, hsa-miR-125a-3p, hsa-miR-125b-5p, hsa-miR-126-3p, hsa-miR-126-5p, hsa-miR-1260a, hsa-miR-1260b, hsa-miR-1265, hsa-miR-1267,
hsa-miR-1276, hsa-miR-1277-5p, hsa-miR-1278, hsa-miR-128-3p, hsa-miR-1284, hsa-miR-1295b-5p, hsa-miR-1298-3p, hsa-miR-1303, hsa-miR-1304-3p, hsa-miR-130b-5p, hsa-miR-133a-5p, hsa-miR-1343-5p, hsa-miR-136-5p, hsa-miR-138-5p, hsa-miR-140-3p, hsa-miR-143-5p, hsa-miR-144-3p, hsa-miR-1470, hsa-miR-147a, hsa-miR-148a-5p, hsa-miR-181b-5p, hsa-miR-186-5p, hsa-miR-1908-5p, hsa-miR-190a-3p, hsa-miR-1912-3p,
hsa-miR-192-3p, hsa-miR-192-5p, hsa-miR-196a-5p, hsa-miR-19a-3p, hsa-miR-19b-3p, hsa-miR-204-5p, hsa-miR-211-5p, hsa-miR-2116-3p, hsa-miR-212-5p, hsa-miR-215-5p, hsa-miR-216a-3p, hsa-miR-216a-5p, hsa-miR-216b-5p, hsa-miR-221-3p, hsa-miR-223-5p, hsa-miR-2276-5p, hsa-miR-2355-5p, hsa-miR-26b-5p, hsa-miR-297, hsa-miR-3122, hsa-miR-3123, hsa-miR-3124-3p, hsa-miR-3126-3p, hsa-miR-3130-5p, hsa-miR-3135b,
hsa-miR-3138, hsa-miR-3140-3p, hsa-miR-3141, hsa-miR-3150a-3p, hsa-miR-3154, hsa-miR-3160-5p, hsa-miR-3175, hsa-miR-3177-5p, hsa-miR-3180-5p, hsa-miR-3183, hsa-miR-3184-3p, hsa-miR-3184-5p, hsa-miR-3190-3p, hsa-miR-3201, hsa-miR-329-3p, hsa-miR-331-3p, hsa-miR-335-5p, hsa-miR-338-3p, hsa-miR-339-5p, hsa-miR-342-3p, hsa-miR-3614-3p, hsa-miR-3619-3p, hsa-miR-362-3p, hsa-miR-363-5p, hsa-miR-3652,
hsa-miR-365a-5p, hsa-miR-365b-5p, hsa-miR-3663-5p, hsa-miR-3665, hsa-miR-3667-3p, hsa-miR-367-5p, hsa-miR-3675-5p, hsa-miR-3679-3p, hsa-miR-3679-5p, hsa-miR-3681-3p, hsa-miR-3686, hsa-miR-3691-3p, hsa-miR-3692-5p, hsa-miR-371b-5p, hsa-miR-373-5p, hsa-miR-375-3p, hsa-miR-377-3p, hsa-miR-3913-5p, hsa-miR-3914, hsa-miR-3915, hsa-miR-3924, hsa-miR-3925-5p, hsa-miR-3928-3p, hsa-miR-3941, hsa-miR-3943,
hsa-miR-3974, hsa-miR-409-3p, hsa-miR-410-3p, hsa-miR-411-5p, hsa-miR-423-5p, hsa-miR-4257, hsa-miR-4267, hsa-miR-4283, hsa-miR-4287, hsa-miR-4292, hsa-miR-4297, hsa-miR-4303, hsa-miR-432-5p, hsa-miR-4421, hsa-miR-4423-5p, hsa-miR-4430, hsa-miR-4433a-5p, hsa-miR-4448, hsa-miR-4469, hsa-miR-448, hsa-miR-4482-5p, hsa-miR-450a-1-3p, hsa-miR-450b-3p, hsa-miR-4511, hsa-miR-4530,
hsa-miR-4539, hsa-miR-4643, hsa-miR-4652-3p, hsa-miR-4659a-3p, hsa-miR-4659b-3p, hsa-miR-4666a-5p, hsa-miR-4667-3p, hsa-miR-4667-5p, hsa-miR-4670-5p, hsa-miR-4685-3p, hsa-miR-4686, hsa-miR-4691-5p, hsa-miR-4699-5p, hsa-miR-4700-5p, hsa-miR-4709-3p, hsa-miR-4710, hsa-miR-4713-5p, hsa-miR-4723-3p, hsa-miR-4731-3p, hsa-miR-4731-5p, hsa-miR-4743-3p, hsa-miR-4753-3p, hsa-miR-4762-3p, hsa-miR-4766-5p, hsa-miR-4768-5p,
hsa-miR-4769-3p, hsa-miR-4775, hsa-miR-4776-5p, hsa-miR-4778-3p, hsa-miR-4779, hsa-miR-4786-5p, hsa-miR-4789-5p, hsa-miR-4791, hsa-miR-4795-3p, hsa-miR-4800-5p, hsa-miR-4801, hsa-miR-483-3p, hsa-miR-484, hsa-miR-493-5p, hsa-miR-495-5p, hsa-miR-5002-5p, hsa-miR-500a-5p, hsa-miR-501-5p, hsa-miR-5010-3p, hsa-miR-5011-5p, hsa-miR-504-3p, hsa-miR-505-5p, hsa-miR-5089-5p, hsa-miR-5090, hsa-miR-511-3p,
hsa-miR-515-5p, hsa-miR-5189-3p, hsa-miR-5193, hsa-miR-5196-3p, hsa-miR-519d-5p, hsa-miR-519e-5p, hsa-miR-520a-5p, hsa-miR-524-3p, hsa-miR-525-3p, hsa-miR-525-5p, hsa-miR-532-3p, hsa-miR-541-5p, hsa-miR-542-5p, hsa-miR-548ae-3p, hsa-miR-548ah-3p, hsa-miR-548aj-3p, hsa-miR-548am-3p, hsa-miR-548aq-3p, hsa-miR-548b-3p, hsa-miR-548j-3p, hsa-miR-548x-3p, hsa-miR-5581-3p, hsa-miR-5581-5p, hsa-miR-5582-3p, hsa-miR-5589-3p,
hsa-miR-5589-5p, hsa-miR-567, hsa-miR-5699-3p, hsa-miR-5699-5p, hsa-miR-583, hsa-miR-586, hsa-miR-590-3p, hsa-miR-603, hsa-miR-6071, hsa-miR-6077, hsa-miR-6085, hsa-miR-6124, hsa-miR-6131, hsa-miR-615-3p, hsa-miR-616-5p, hsa-miR-617, hsa-miR-629-3p, hsa-miR-634, hsa-miR-642a-5p, hsa-miR-6501-5p, hsa-miR-6502-3p, hsa-miR-6513-5p, hsa-miR-6515-3p, hsa-miR-657, hsa-miR-660-3p,
hsa-miR-663a, hsa-miR-670-3p, hsa-miR-670-5p, hsa-miR-6722-5p, hsa-miR-6728-3p, hsa-miR-6728-5p, hsa-miR-6732-5p, hsa-miR-6741-3p, hsa-miR-6745, hsa-miR-6747-5p, hsa-miR-6748-3p, hsa-miR-6749-3p, hsa-miR-6751-3p, hsa-miR-6751-5p, hsa-miR-6752-5p, hsa-miR-6757-3p, hsa-miR-6758-5p, hsa-miR-6763-5p, hsa-miR-6768-5p, hsa-miR-6769b-3p, hsa-miR-6770-5p, hsa-miR-6773-3p, hsa-miR-6775-5p, hsa-miR-6780a-3p, hsa-miR-6787-5p,
hsa-miR-6791-5p, hsa-miR-6792-3p, hsa-miR-6795-3p, hsa-miR-6799-5p, hsa-miR-6800-3p, hsa-miR-6803-5p, hsa-miR-6804-5p, hsa-miR-6806-5p, hsa-miR-6807-5p, hsa-miR-6809-3p, hsa-miR-6813-5p, hsa-miR-6817-3p, hsa-miR-6818-5p, hsa-miR-6825-5p, hsa-miR-6826-3p, hsa-miR-6832-3p, hsa-miR-6832-5p, hsa-miR-6833-3p, hsa-miR-6835-5p, hsa-miR-6840-3p, hsa-miR-6842-5p, hsa-miR-6843-3p, hsa-miR-6845-3p, hsa-miR-6848-3p, hsa-miR-6849-3p,
hsa-miR-6852-5p, hsa-miR-6856-5p, hsa-miR-6858-3p, hsa-miR-6867-3p, hsa-miR-6867-5p, hsa-miR-6873-3p, hsa-miR-6875-3p, hsa-miR-6881-3p, hsa-miR-6887-3p, hsa-miR-6890-5p, hsa-miR-6892-3p, hsa-miR-6895-3p, hsa-miR-7-5p, hsa-miR-7110-3p, hsa-miR-7110-5p, hsa-miR-7111-3p, hsa-miR-7113-3p, hsa-miR-7114-5p, hsa-miR-744-3p, hsa-miR-744-5p, hsa-miR-7515, hsa-miR-765, hsa-miR-769-3p, hsa-miR-7974, hsa-miR-8064,
hsa-miR-8089, hsa-miR-8485, hsa-miR-873-5p, hsa-miR-887-5p, hsa-miR-922, hsa-miR-92a-3p, hsa-miR-93-3p, hsa-miR-939-5p
